# trans-synaptic signaling, modulating synaptic transmission

Organism: Sus scrofa
Source: Gene Ontology annotations
Aspect: biological process
Evidence codes: IBA biological aspect of ancestor; IEA electronic annotation

Cell-cell signaling between presynapse and postsynapse, across the synaptic cleft, that modulates the synaptic transmission properties of the synapse.

Genes annotated directly (3):
- CBLN2 (cerebellin 2 precursor): involved in, IBA; IEA
- CBLN4 (cerebellin 4 precursor): involved in, IBA; IEA
- NRXN3 (neurexin 3): involved in, IEA

Genes annotated directly: involved in, IBA (5):
- C1QL2 (complement C1q like 2)
- C1QL1 (complement C1q like 1)
- C1QL3 (complement C1q like 3)
- IGSF21 (immunoglobin superfamily member 21)
- C1QL4 (complement C1q like 4)

Further genes annotated to more specific terms (5):
- CNR2 (cannabinoid receptor 2)
- F2R (coagulation factor II thrombin receptor)
- GRID1 (glutamate ionotropic receptor delta type subunit 1)
- NTRK2 (neurotrophic receptor tyrosine kinase 2)
- PLAT (plasminogen activator, tissue type)

Identifier: GO:0099550
Parent terms: is a modulation of chemical synaptic transmission; is a trans-synaptic signaling
Child terms with annotated genes: trans-synaptic signaling by BDNF, modulating synaptic transmission (2); trans-synaptic signaling by lipid, modulating synaptic transmission (2); trans-synaptic signaling by trans-synaptic complex, modulating synaptic transmission (3)
